# regulation of muscle cell apoptotic process

Organism: Rattus norvegicus
Source: Gene Ontology annotations
Aspect: biological process
Evidence codes: ISO sequence orthology

Any process that modulates the rate or frequency of muscle cell apoptotic process, a form of programmed cell death induced by external or internal signals that trigger the activity of proteolytic caspases whose actions dismantle a muscle cell and result in its death.

Genes annotated directly (1):
- Dicer1 (dicer 1 ribonuclease III): acts upstream of or within, ISO

Further genes annotated to more specific terms (151):
Ppp1r10, Pparg, Casp12, Cdkn2a, Nrg1, Sirt1, Grk2, Zc3h12a, Qki, Mir19b2, Capn2, Hsf1, Sirt4, Mir210, Bag1, Mir24-1, Agtr1a, Map3k5, Mir106a, Nkx2-5, Pik3r1, Il12b, Nfe2l2, Atp5if1, Rgl2,
Stub1, Gsk3b, Gata4, Mir222, Gapdh, Gria4, Mfn2, Mir320a, Adrb2, Eif5a, Hand2, Atg7, Sfrp2, Nupr1, Mir20a, Rbpj, Mir199a2, Mapk7, Mir106b, Smad1, Mir499a, Mir34a, Mir138-1, Ptk2b, Mir16-2,
Mir138-2, Adcyap1, Igf1r, Tigar, Alox12, Fndc1, Arrb2, Ifng, Mdk, Mir140, Grp, Ilk, Il12a, Pax8, Dipk2a, Acot1, Lifr, Ltk, Mir133a1, Apoh, Camk2d, Igf1, Pten, Hmgcr, Slc25a4,
Ptpn1, Fbxo32, Gch1, Zfas1, Mir494, Capn1, Igfbp3, Mir125a, Mir145, Adrb1, Myocd, Gpr35, Hey2, Hspb6, Foxo1, Rapgef3, Mir28, Mir223, Cav1, Trip10, Cftr, Lrp6, Tbx1, Mir30e, Mir195,
E2f3, Mir1a-1, Npm1, Pde1a, Slc7a5, Rbm10, Agt, Hmox1, Sod2, Pdcd4, Jak2, Smad4, Mir21, Esr1, Mff, Map2k5, Hsp90aa1, Bcl2, Erbb4, Gata6, Notch1, Mir214, Cflar, Cxcr2, Adcy10,
Hspa8, Mir24-2, Mir19b1, Lypd3, Pcmt1, Camk2a, Atp2a2, H19, Mapk8, Mrtfa, Mir15b, Bag3, Mir17, Tp53, Nol3, Ambra1, Dnmt1, Pou4f2, Edn1, Sirt5, Ghrh, Pdpk1, Bnip3, Atf4, Tlr2,
Mir1

Identifier: GO:0010660
Parent terms: is a regulation of apoptotic process
Regulates: regulates muscle cell apoptotic process
Child terms with annotated genes: negative regulation of muscle cell apoptotic process (97); positive regulation of muscle cell apoptotic process (59); regulation of striated muscle cell apoptotic process (95); regulation of smooth muscle cell apoptotic process (49)
